Compound: N-(2-AMINOETHYL)-P-CHLOROBENZAMIDE
Species: Homo sapiens
Database: Probes & Drugs

Targets (5):
- CYP1A2 (cytochrome P450 family 1 subfamily A member 2): biochemical pActivity 5.4
- MAOA (monoamine oxidase A): biochemical pActivity 5.51
- CYP2C19 (cytochrome P450 family 2 subfamily C member 19): biochemical pActivity 5.7
- CYP2C9 (cytochrome P450 family 2 subfamily C member 9): biochemical pActivity 5.3
- CYP2D6 (cytochrome P450 family 2 subfamily D member 6 (gene/pseudogene)): biochemical pActivity 5.7
